Organism: Rattus norvegicus
Source: Gene Ontology annotations
Aspect: molecular function
Evidence codes: IBA biological aspect of ancestor; IDA direct assay; IEA electronic annotation; ISO sequence orthology; ISS sequence or structural similarity

Genes annotated directly (15):
- Atg2a (autophagy related 2A): enables, IBA
- Atg2b (autophagy related 2B): enables, IBA
- Dab2ip (DAB2 interacting protein): enables, ISS; ISO
- Jph2 (junctophilin 2): enables, ISS; IEA; ISO
- Pard3 (par-3 family cell polarity regulator): enables, IDA PMID:18082612
- Phlda3 (pleckstrin homology-like domain, family A, member 3): enables, ISS; ISO
- Pla2g4a (phospholipase A2 group 4A): enables, ISS; ISO
- Snx20 (sorting nexin 20): enables, ISS; IEA; ISO
- Snx27 (sorting nexin 27): enables, IDA PMID:17828261; IEA; ISO
- Snx3 (sorting nexin 3): enables, ISS; IBA; ISO
- Tecpr1 (tectonin beta-propeller repeat containing 1): enables, ISS; IBA; IEA; ISO
- Vps36 (vacuolar protein sorting 36 homolog): enables, IEA
- Wdr45 (WD repeat domain 45): enables, ISS; IBA; ISO
- Wipi2 (WD repeat domain, phosphoinositide interacting 2): enables, ISS; IBA; IEA; ISO
- Zfyve26 (zinc finger FYVE-type containing 26): enables, IEA; ISS; IBA; ISO

Genes annotated directly: enables, IEA; ISO (10):
Rubcnl, Plek2, Zfyve19, Zfyve28, Sh3pxd2a, Plcz1, Snx13, Sh3pxd2b, Vps13b, Snx19

Genes annotated directly: enables, ISO (16):
Wdr45b Kif16b Ncf4 Plekhf1 Pla2g4e Bbs5 Rbsn Obscn Hip1 Washc2c Lancl2 Sestd1 Dennd1a Sap30l Rs1 Snx24

Genes annotated directly: enables, IBA; IEA; ISO (6):
Snx4 Plekha4 Wipi1 Rufy4 Zfyve1 Plekha5

GO term: phosphatidylinositol-3-phosphate binding
Binding to phosphatidylinositol-3-phosphate, a derivative of phosphatidylinositol in which the inositol ring is phosphorylated at the 3' position.
Identifier: GO:0032266
Synonyms: phosphatidylinositol 3-phosphate binding; PtdIns-3-P binding
Parent terms: is a phosphatidylinositol phosphate binding
